regulation of activin receptor signaling pathway (GO:0032925)
Mus musculus, miEAA, GO Annotations indirect mature

microRNAs (13):
- mmu-miR-15a-5p
- mmu-miR-122-5p
- mmu-miR-882
- mmu-miR-20a-5p
- mmu-miR-21a-5p
- mmu-miR-185-5p
- mmu-miR-3473a
- mmu-miR-149-5p
- mmu-miR-17-5p
- mmu-miR-1943-5p
- mmu-miR-31-5p
- mmu-miR-877-3p
- mmu-miR-3065-5p
